Phenotype: Rectoperineal fistula
Species: Homo sapiens
Database: Human Phenotype Ontology gene annotations
Description: The presence of a fistula between the perineum and the rectum.
Identifier: HP:0004792
Parent terms: is a Perineal fistula; is a Rectal fistula

Genes with this phenotype in their diseases (4):
- CACHD1 (cache domain containing 1): Davis-Wells syndrome (OMIM:621566, 1/3)
- CDK8 (cyclin dependent kinase 8): intellectual developmental disorder with hypotonia and behavioral abnormalities (OMIM:618748, 1/12)
- DACT1 (dishevelled binding antagonist of beta catenin 1): Townes-Brocks syndrome (ORPHA:857, very frequent)
- SALL1 (spalt like transcription factor 1): Townes-Brocks syndrome 1 (OMIM:107480, 1/4); Townes-Brocks syndrome (ORPHA:857, very frequent)
